microRNA set: regulation of mast cell degranulation (GO:0043304)
Species: Mus musculus
Database: miEAA, GO Annotations indirect mature

microRNAs (37):
mmu-miR-10b-5p, mmu-miR-329-3p, mmu-miR-292a-5p, mmu-miR-1199-5p, mmu-miR-1933-3p, mmu-miR-7a-5p, mmu-miR-362-3p, mmu-miR-5110, mmu-miR-151-5p, mmu-miR-3066-5p, mmu-miR-377-3p, mmu-miR-453, mmu-miR-3097-3p, mmu-miR-1936, mmu-miR-3074-2-3p, mmu-miR-5135, mmu-miR-665-3p, mmu-miR-709, mmu-miR-148b-3p, mmu-miR-148a-3p, mmu-miR-706, mmu-miR-124-3p, mmu-miR-298-5p, mmu-miR-223-3p, mmu-miR-10a-5p,
mmu-miR-1960, mmu-miR-362-5p, mmu-miR-152-3p, mmu-miR-3089-5p, mmu-miR-434-3p, mmu-miR-339-5p, mmu-miR-290a-5p, mmu-miR-697, mmu-miR-804, mmu-miR-1195, mmu-miR-717, mmu-miR-7b-5p
